# Brain - Substantia Nigra Female 60-69

Organism: Homo sapiens
Source: Enrichr library GTEx Tissues V8 2023
Set type: genes expressed above or below average in a tissue or tissue sample
Resource: https://gtexportal.org/home/

Up-regulated or higher (100):
- ADARB2 (adenosine deaminase RNA specific B2 (inactive))
- ANKRD40 (ankyrin repeat domain 40)
- BAALC (BAALC binder of MAP3K1 and KLF4)
- BCAS1 (brain enriched myelin associated protein 1)
- C10orf105 (chromosome 10 open reading frame 105)
- CARNS1 (carnosine synthase 1)
- CCDC160 (coiled-coil domain containing 160)
- CCDC163 (CCDC163 homolog)
- CERS1 (ceramide synthase 1)
- CHRNB3 (cholinergic receptor nicotinic beta 3 subunit)
- CHST6 (carbohydrate sulfotransferase 6)
- CLDND1 (claudin domain containing 1)
- CLEC19A (C-type lectin domain containing 19A)
- CNP (2',3'-cyclic nucleotide 3' phosphodiesterase)
- CNTN2 (contactin 2)
- CNTNAP4 (contactin associated protein family member 4)
- CTNNA3 (catenin alpha 3)
- DBNDD2 (dysbindin domain containing 2)
- DBX2 (developing brain homeobox 2)
- DNER (delta/notch like EGF repeat containing)
- DYNC1LI2 (dynein cytoplasmic 1 light intermediate chain 2)
- ENHO (energy homeostasis associated)
- ERMN (ermin)
- FEZ1 (fasciculation and elongation protein zeta 1)
- FGF1 (fibroblast growth factor 1)
- FOXB1 (forkhead box B1)
- GALNTL6 (polypeptide N-acetylgalactosaminyltransferase like 6)
- GFAP (glial fibrillary acidic protein)
- GLRA1 (glycine receptor alpha 1)
- GPR26 (G protein-coupled receptor 26)
- HAPLN2 (hyaluronan and proteoglycan link protein 2)
- HIPK2 (homeodomain interacting protein kinase 2)
- HMX1 (H6 family homeobox 1)
- ITPKB (inositol-trisphosphate 3-kinase B)
- KCNE5 (potassium voltage-gated channel subfamily E regulatory subunit 5)
- KCNG4 (potassium voltage-gated channel modifier subfamily G member 4)
- KCNJ6 (potassium inwardly rectifying channel subfamily J member 6)
- KIF6 (kinesin family member 6)
- KLHL1 (kelch like family member 1)
- LHPP (phospholysine phosphohistidine inorganic pyrophosphate phosphatase)
- LMX1B (LIM homeobox transcription factor 1 beta)
- LPAR1 (lysophosphatidic acid receptor 1)
- LRRC55 (leucine rich repeat containing 55)
- LUZP2 (leucine zipper protein 2)
- MAP4K4 (mitogen-activated protein kinase kinase kinase kinase 4)
- MBP (myelin basic protein)
- MOBP (myelin associated oligodendrocyte basic protein)
- MOG (myelin oligodendrocyte glycoprotein)
- MT3 (metallothionein 3)
- MTURN (maturin, neural progenitor differentiation regulator homolog)
- NIPA1 (NIPA magnesium transporter 1)
- NKAIN2 (sodium/potassium transporting ATPase interacting 2)
- NKX6-2 (NK6 homeobox 2)
- NTSR2 (neurotensin receptor 2)
- OC90 (otoconin 90)
- OLIG1 (oligodendrocyte transcription factor 1)
- OLIG2 (oligodendrocyte transcription factor 2)
- PAAF1 (proteasomal ATPase associated factor 1)
- PAIP2B (poly(A) binding protein interacting protein 2B)
- PAQR6 (progestin and adipoQ receptor family member 6)
- PAQR8 (progestin and adipoQ receptor family member 8)
- PHACTR3 (phosphatase and actin regulator 3)
- PIP4K2A (phosphatidylinositol-5-phosphate 4-kinase type 2 alpha)
- PIRT (phosphoinositide interacting regulator of transient receptor potential channels)
- PKP4 (plakophilin 4)
- PLEKHB1 (pleckstrin homology domain containing B1)
- PMP2 (peripheral myelin protein 2)
- PRR18 (proline rich 18)
- PSRC1 (proline and serine rich coiled-coil 1)
- QDPR (quinoid dihydropteridine reductase)
- RAB11FIP4 (RAB11 family interacting protein 4)
- RET (ret proto-oncogene)
- RFTN2 (raftlin family member 2)
- RND2 (Rho family GTPase 2)
- ROM1 (retinal outer segment membrane protein 1)
- RPE65 (retinoid isomerohydrolase RPE65)
- S100B (S100 calcium binding protein B)
- SCD5 (stearoyl-CoA desaturase 5)
- SHISA6 (shisa family member 6)
- SHTN1 (shootin 1)
- SLAIN1 (SLAIN family member 1)
- SLC10A4 (solute carrier family 10 member 4)
- SLC5A11 (solute carrier family 5 member 11)
- SLC6A11 (solute carrier family 6 member 11)
- SLC6A3 (solute carrier family 6 member 3)
- SLCO1A2 (solute carrier organic anion transporter family member 1A2)
- SOX8 (SRY-box transcription factor 8)
- SPOCK3 (SPARC (osteonectin), cwcv and kazal like domains proteoglycan 3)
- SPX (spexin hormone)
- TH (tyrosine hydroxylase)
- TMEM144 (transmembrane protein 144)
- TMEM229A (transmembrane protein 229A)
- TMEM235 (transmembrane protein 235)
- TMEM255A (transmembrane protein 255A)
- TNR (tenascin R)
- TP53INP2 (tumor protein p53 inducible nuclear protein 2)
- TRIL (TLR4 interactor with leucine rich repeats)
- TRIM41 (tripartite motif containing 41)
- TSC22D4 (TSC22 domain family member 4)
- ZNF488 (zinc finger protein 488)
